# protein histidine phosphatase activity

Organism: Dictyostelium discoideum
Source: Gene Ontology annotations
Aspect: molecular function
Evidence codes: IBA biological aspect of ancestor

Catalysis of the reaction: protein histidine phosphate + H2O = protein histidine + phosphate.

Genes annotated directly (1):
- DDB_G0277367 (hypothetical protein): enables, IBA

Identifier: GO:0101006
Parent terms: is a phosphoprotein phosphatase activity; is a hydrolase activity, acting on phosphorus-nitrogen bonds
